Relations of Homo sapiens CFAP263 in curated interaction databases, through Pathway Commons

CFAP263 interacts with AIFM1 (IntAct/BioGRID) [PMID 29568061]; CANX (IntAct/BioGRID) [PMID 29568061]; CFAP184 (BioGRID) [PMID 33961781]; DDX39A (BioGRID) [PMID 32393512]; GALM (BioGRID) [PMID 33961781]; GIT1 (IntAct/BioGRID/HPRD) [PMID 16169070]; H1-0 (IntAct/BioGRID) [PMID 30021884]; H2BC21 (IntAct/BioGRID) [PMID 30021884]; HAP1 (IntAct/BioGRID/HPRD) [PMID 16169070]; HSF2BP (IntAct/BioGRID) [PMID 32296183]; IMMT (IntAct/BioGRID/HPRD) [PMID 16169070]; LMTK2 (IntAct/BioGRID) [PMID 35384245]; LTBR (IntAct/BioGRID) [PMID 26186194, 28514442, 33961781]; MPI (BioGRID) [PMID 33961781]; NR3C1 (BioGRID) [PMID 31182584]; PFN2 (IntAct/BioGRID/HPRD) [PMID 16169070]; PPFIA3 (BioGRID) [PMID 33961781]; SMYD1 (IntAct/BioGRID) [PMID 23455924]; SPTBN2 (BioGRID) [PMID 33961781].